Organism: Homo sapiens
Source: Human Phenotype Ontology gene annotations

Genes with this phenotype in their diseases (1):
- FBXW11 (F-box and WD repeat domain containing 11): neurodevelopmental, jaw, eye, and digital syndrome (OMIM:618914, 1/7)

Further genes annotated to more specific terms (6):
ASXL3, ERI1, KDM5B, SIN3A, TBX2, TLK2

Phenotype: Joint contracture of the 4th finger
Chronic loss of joint motion in the 4th finger due to structural changes in non-bony tissue. The term camptodactyly of the 4th finger is used if the distal and/or proximal interphalangeal joints are affected.
Identifier: HP:0009274
Synonyms: Joint contractures of the fourth finger
Parent terms: is a Abnormal 4th finger morphology; is a Flexion contracture of finger
Child terms with annotated genes: Contracture of the distal interphalangeal joint of the 4th finger (1); Contracture of the proximal interphalangeal joint of the 4th finger (5)
